Gene list: G-protein coupled glutamate receptor signaling pathway (GO:0007216)
Species: Caenorhabditis elegans
Database: WormEnrichr library Coexpression Predicted GO Biological Process 2018
Set type: genes predicted for the term from their co-expression with genes already linked to it

Genes (200):
aat-5, abts-3, ace-2, acy-1, acy-2, acy-3, aex-3, amt-3, avr-14, B0198.3, bug-1, cab-1, cal-4, camt-1, cca-1, ccb-1, cccp-1, cdk-14, cdka-1, ceh-18, cfi-1, cha-1, che-12, che-3, cho-1,
ckk-1, ckr-2, clip-1, cmk-1, cpna-5, daf-37, daf-5, dgk-1, dkf-2, dlk-1, dop-1, dop-2, dop-3, dop-5, dyc-1, dyn-1, eat-4, eat-6, egl-10, egl-15, egl-19, egl-2, egl-21, egl-36, egl-8,
exc-7, F10E7.9, F21D12.3, F54C9.7, feh-1, flp-1, flp-18, frm-3, gap-1, gar-1, gar-2, gar-3, gbb-1, gbb-2, gcy-15, gcy-28, glc-3, glr-1, glr-3, glr-5, gnrr-4, gpa-3, gpa-7, gpcp-1, grk-2,
hda-4, hif-1, hlh-30, ida-1, ist-1, jnk-1, jph-1, K09E9.4, kcc-2, kin-1, kin-2, kin-29, klu-1, klu-2, lad-2, lgc-39, lgc-46, lgc-50, lgc-56, lin-14, lin-18, lin-2, lron-14, M03C11.1, madd-4,
madf-9, marc-5, mca-2, mca-3, mec-1, mec-4, mef-2, mrp-1, nac-3, nca-2, ncx-4, nep-2, nhr-6, nkb-1, nlg-1, nlp-14, npr-3, odr-3, olrn-1, pde-1, pde-3, pde-4, pde-6, pdfr-1, pkc-1,
pkc-2, plc-1, plx-2, ptb-1, ptl-1, ptp-3, qui-1, rab-3, rbf-1, rga-6, rig-6, rimb-1, rund-1, sad-1, saeg-1, scd-2, sem-4, slo-1, slo-2, snf-11, sng-1, snt-1, snt-3, snt-4, soc-2,
sol-1, sta-1, sulp-1, syd-1, tag-180, tax-6, tbc-16, tbc-8, tmc-1, tom-1, tpa-1, trk-1, trp-1, trp-2, twk-17, twk-39, twk-43, twk-7, tyra-3, ubc-17, ubc-21, unc-10, unc-103, unc-104, unc-13,
unc-14, unc-16, unc-17, unc-18, unc-2, unc-31, unc-32, unc-36, unc-41, unc-43, unc-47, unc-49, unc-53, unc-58, unc-64, unc-68, unc-7, unc-70, unc-73, unc-77, unc-79, unc-80, unc-82, unc-9, zfh-2
